positive regulation of chaperone-mediated protein complex assembly (GO:0090035)
Homo sapiens, miEAA, GO Annotations indirect mature

microRNAs (4):
hsa-miR-1178-3p, hsa-miR-21-5p, hsa-miR-30a-5p, hsa-miR-26b-5p
